BSN
Homo sapiens, miEAA, miRTarBase mature

microRNAs (31):
- hsa-miR-1286
- hsa-miR-143-5p
- hsa-miR-18a-3p
- hsa-miR-1910-3p
- hsa-miR-1914-5p
- hsa-miR-3155a
- hsa-miR-3155b
- hsa-miR-329-3p
- hsa-miR-335-5p
- hsa-miR-3619-3p
- hsa-miR-362-3p
- hsa-miR-375-3p
- hsa-miR-3912-5p
- hsa-miR-3941
- hsa-miR-3944-5p
- hsa-miR-4436b-3p
- hsa-miR-4632-5p
- hsa-miR-4793-5p
- hsa-miR-484
- hsa-miR-591
- hsa-miR-603
- hsa-miR-626
- hsa-miR-6511a-5p
- hsa-miR-6511b-5p
- hsa-miR-6721-5p
- hsa-miR-6735-5p
- hsa-miR-6811-5p
- hsa-miR-6876-3p
- hsa-miR-6879-5p
- hsa-miR-7843-5p
- hsa-miR-8485
